Organism: Bacillus subtilis 168
Source: iModulonDB, dataset nicolas
Method: independent component analysis of an RNA expression compendium
Expression variance explained: 0.27%

Member genes:
- S73 (new_205212_205408): intergenic region
- ndhF (BSU_01830): NADH dehydrogenase (subunit 5) [Energy production and conversion]
- ybcC (BSU_01845): unknown [Function unknown]
- S74 (new_209557_209632): intergenic region
- ybcF (BSU_01860): unknown [Inorganic ion transport and metabolism]
- ybcH (BSU_01870): unknown [Function unknown]
- ybcI (BSU_01880): unknown [Function unknown]

iModulon: Ybc – Uncharacterized Operon iModulon
Function: Contains one subunit of NADH dehydrogenase with several unknown genes. Categorized as prophage. Responds to heat shock.
Category: Stress
Overlap with the known regulon: precision 0%, recall 0%
